Compound: 9-Anthroic acid
Species: Homo sapiens
Database: DSigDB
Evidence: ChEMBL activity

Targets (2):
- HSD17B10 (hydroxysteroid 17-beta dehydrogenase 10): Potency 25118.9 nM
- CYP1A2 (cytochrome P450 family 1 subfamily A member 2): AC50 199.53 nM
